enteric nervous system development
Danio rerio, Gene Ontology annotations

The process whose specific outcome is the progression of the enteric nervous system over time, from its formation to the mature structure. The enteric nervous system is composed of two ganglionated neural plexuses in the gut wall which form one of the three major divisions of the autonomic nervous system. The enteric nervous system innervates the gastrointestinal tract, the pancreas, and the gallbladder. It contains sensory neurons, interneurons, and motor neurons. Thus the circuitry can autonomously sense the tension and the chemical environment in the gut and regulate blood vessel tone, motility, secretions, and fluid transport. The system is itself governed by the central nervous system and receives both parasympathetic and sympathetic innervation.

Identifier: GO:0048484
Parent terms: is a system development; is a animal gross anatomical part developmental process; part of autonomic nervous system development
Aspect: biological process
Evidence codes: IEA electronic annotation; IGI genetic interaction; IMP mutant phenotype; ISS sequence or structural similarity

Genes annotated directly (42):
- ache (acetylcholinesterase (Yt blood group)): acts upstream of or within, IMP PMID:38809858
- bace2 (beta-secretase 2): acts upstream of or within, IMP PMID:34136475
- chd8 (chromodomain helicase DNA binding protein 8): acts upstream of or within, IMP PMID:24998929; IMP PMID:36375841 | involved in, IMP PMID:24998929
- dennd3a (DENN domain containing 3a): acts upstream of or within, IGI with ZFIN:ZDB-CRISPR-170419-1, ZFIN:ZDB-CRISPR-170816-2 PMID:28274275; IGI with ZFIN:ZDB-MRPHLNO-170419-18, ZFIN:ZDB-MRPHLNO-170419-19 PMID:28274275; IGI with ZFIN:ZDB-MRPHLNO-170419-5, ZFIN:ZDB-MRPHLNO-170419-6 PMID:28274275
- dennd3b (DENN domain containing 3b): acts upstream of or within, IGI with ZFIN:ZDB-CRISPR-170419-1, ZFIN:ZDB-CRISPR-170816-2 PMID:28274275; IGI with ZFIN:ZDB-MRPHLNO-170419-18, ZFIN:ZDB-MRPHLNO-170419-19 PMID:28274275; IGI with ZFIN:ZDB-MRPHLNO-170419-5, ZFIN:ZDB-MRPHLNO-170419-6 PMID:28274275
- doc2a (double C2 domain alpha): acts upstream of or within, IGI with ZFIN:ZDB-MRPHLNO-091123-1, ZFIN:ZDB-MRPHLNO-240228-1 PMID:36142117
- dscama (DS cell adhesion molecule a): acts upstream of or within, IMP PMID:34136475
- dscamb (DS cell adhesion molecule b): acts upstream of or within, IMP PMID:34136475
- ednrab (endothelin receptor type Ab): involved in, IEA
- ednrba (endothelin receptor type Ba): involved in, IEA
- ednrbb (endothelin receptor type Bb): involved in, IEA
- elp1 (elongator acetyltransferase complex subunit 1): acts upstream of or within, IMP PMID:25717236
- flot1a (flotillin 1a): acts upstream of or within, IMP PMID:38809858
- foxd3 (forkhead box D3): acts upstream of or within, IMP PMID:16364284; IMP PMID:16499899
- gdnfa (glial cell derived neurotrophic factor a): acts upstream of or within, IMP PMID:11237470 | involved in, ISS
- gfra1a (gdnf family receptor alpha 1a): acts upstream of or within, IGI with ZFIN:ZDB-MRPHLNO-060810-2, ZFIN:ZDB-MRPHLNO-060810-3 PMID:14660438; IMP PMID:14660438; IMP PMID:38809858
- gfra2a (GDNF family receptor alpha 2a): acts upstream of or within, IGI with ZFIN:ZDB-MRPHLNO-060810-2 PMID:14660438; IGI with ZFIN:ZDB-MRPHLNO-060810-2, ZFIN:ZDB-MRPHLNO-060810-3 PMID:14660438
- hand2 (heart and neural crest derivatives expressed 2): acts upstream of or within, IMP PMID:40184909
- jag1a (jagged canonical Notch ligand 1a): acts upstream of or within, IMP PMID:40184909
- kifbp (kinesin family binding protein): acts upstream of or within, IMP PMID:18192286
- mab21l2 (mab-21-like 2): acts upstream of or within, IMP PMID:29601828
- mapk10 (mitogen-activated protein kinase 10): acts upstream of or within, IGI with ZFIN:ZDB-GENO-170323-3, ZFIN:ZDB-MRPHLNO-170310-1 PMID:27902697; IGI with ZFIN:ZDB-GENO-170327-3 PMID:27902697; IMP PMID:27902697
- mapk8b (mitogen-activated protein kinase 8b): acts upstream of or within, IGI with ZFIN:ZDB-CRISPR-230208-18, ZFIN:ZDB-CRISPR-230208-19 PMID:34358225
- med24 (mediator complex subunit 24): acts upstream of or within, IMP PMID:16396911; IMP PMID:25264359; IMP PMID:26685876
- ncln (nicalin): acts upstream of or within, IMP PMID:28274275
- nup98 (nucleoporin 98 and 96 precursor): acts upstream of or within, IMP PMID:28274275
- oprl1 (opiate receptor-like 1): acts upstream of or within, IMP PMID:38809858
- phactr4a (phosphatase and actin regulator 4a): involved in, ISS
- phactr4b (phosphatase and actin regulator 4b): involved in, ISS
- rad21a (RAD21 cohesin complex component a): acts upstream of or within, IGI with ZFIN:ZDB-MRPHLNO-081020-2, ZFIN:ZDB-MRPHLNO-150506-2 PMID:25575569; IMP PMID:25575569
- rnf2 (ring finger protein 2): acts upstream of or within, IMP PMID:36117635
- rufy3 (RUN and FYVE domain containing 3): acts upstream of or within, IMP PMID:38809858
- ryr1a (ryanodine receptor 1a (skeletal)): involved in, IGI with ryr3 PMID:29754802; IMP PMID:29754802
- ryr3 (ryanodine receptor 3): involved in, IGI with ryr1a PMID:29754802; IMP PMID:29754802
- sema3c (sema domain, immunoglobulin domain (Ig), short basic domain, secreted, (semaphorin) 3C): acts upstream of or within, IMP PMID:25839327
- sema3d (sema domain, immunoglobulin domain (Ig), short basic domain, secreted, (semaphorin) 3D): acts upstream of or within, IGI with ZFIN:ZDB-MRPHLNO-051128-4, ZFIN:ZDB-MRPHLNO-081020-2 PMID:25839327; IMP PMID:25839327
- tbata (thymus, brain and testes associated): acts upstream of or within, IMP PMID:28274275
- tbx2a (T-box transcription factor 2a): acts upstream of or within, IGI with ZFIN:ZDB-CRISPR-230208-8, ZFIN:ZDB-CRISPR-230208-9 PMID:34358225
- tbx2b (T-box transcription factor 2b): acts upstream of or within, IGI with ZFIN:ZDB-CRISPR-230208-8, ZFIN:ZDB-CRISPR-230208-9 PMID:34358225
- tfap2b (transcription factor AP-2 beta): acts upstream of or within, IMP PMID:35874825
- vgf (VGF nerve growth factor inducible): acts upstream of or within, IMP PMID:38809858
- vipb (vasoactive intestinal peptide b): acts upstream of or within, IMP PMID:38809858
